random inactivation of X chromosome (GO:0060816)
Homo sapiens, miEAA, GO Annotations indirect mature

microRNAs (101):
- hsa-miR-100-5p
- hsa-miR-106a-5p
- hsa-miR-106b-5p
- hsa-miR-10a-5p
- hsa-miR-1250-3p
- hsa-miR-1295b-5p
- hsa-miR-130a-3p
- hsa-miR-130b-3p
- hsa-miR-1323
- hsa-miR-136-5p
- hsa-miR-141-3p
- hsa-miR-142-5p
- hsa-miR-15b-5p
- hsa-miR-17-5p
- hsa-miR-181a-5p
- hsa-miR-181b-5p
- hsa-miR-181c-5p
- hsa-miR-181d-5p
- hsa-miR-1827
- hsa-miR-186-5p
- hsa-miR-18a-5p
- hsa-miR-18b-5p
- hsa-miR-1910-3p
- hsa-miR-1912-3p
- hsa-miR-19a-3p
- hsa-miR-19a-5p
- hsa-miR-19b-1-5p
- hsa-miR-19b-2-5p
- hsa-miR-19b-3p
- hsa-miR-203a-3p
- hsa-miR-2052
- hsa-miR-20a-5p
- hsa-miR-20b-5p
- hsa-miR-214-3p
- hsa-miR-2467-3p
- hsa-miR-25-3p
- hsa-miR-301a-3p
- hsa-miR-301b-3p
- hsa-miR-32-5p
- hsa-miR-338-3p
- hsa-miR-3609
- hsa-miR-3619-5p
- hsa-miR-363-3p
- hsa-miR-3646
- hsa-miR-3658
- hsa-miR-3662
- hsa-miR-3666
- hsa-miR-367-3p
- hsa-miR-3680-3p
- hsa-miR-377-5p
- hsa-miR-3912-5p
- hsa-miR-4257
- hsa-miR-4262
- hsa-miR-4274
- hsa-miR-4275
- hsa-miR-4291
- hsa-miR-4295
- hsa-miR-4307
- hsa-miR-4310
- hsa-miR-4470
- hsa-miR-450b-5p
- hsa-miR-4537
- hsa-miR-454-3p
- hsa-miR-455-3p
- hsa-miR-4662a-3p
- hsa-miR-4666b
- hsa-miR-4696
- hsa-miR-4735-3p
- hsa-miR-4796-3p
- hsa-miR-4803
- hsa-miR-507
- hsa-miR-518a-5p
- hsa-miR-519a-3p
- hsa-miR-519b-3p
- hsa-miR-519c-3p
- hsa-miR-519d-3p
- hsa-miR-526b-3p
- hsa-miR-527
- hsa-miR-544a
- hsa-miR-548ah-5p
- hsa-miR-548az-5p
- hsa-miR-548o-3p
- hsa-miR-548t-5p
- hsa-miR-557
- hsa-miR-5590-3p
- hsa-miR-5702
- hsa-miR-6086
- hsa-miR-6499-3p
- hsa-miR-6511a-5p
- hsa-miR-6516-5p
- hsa-miR-6715a-3p
- hsa-miR-6807-5p
- hsa-miR-7157-5p
- hsa-miR-761
- hsa-miR-767-5p
- hsa-miR-7849-3p
- hsa-miR-7977
- hsa-miR-922
- hsa-miR-92a-3p
- hsa-miR-92b-3p
- hsa-miR-93-5p
